# Regulation of Phosphorylation (GO:0042325)

Organism: Homo sapiens
Source: Enrichr library GO Biological Process 2026
Set type: genes annotated to a Gene Ontology biological process
Resource: http://www.geneontology.org/

Genes (42):
ANG, ANKLE2, BARD1, CADM4, CORO1C, DHX34, DSCAM, DYNLL1, EGF, EGFR, EMP2, EREG, FER, FN1, FZD7, GLMN, GRB10, HSPB1, INHA, INHBA, KCTD20, KDM4D, LDB1, LDB2, LYN,
MCM7, MIF, NDUFS4, NEK7, NOP53, PGR, PHIP, PLXNB2, RAD17, RPS6KB1, SDCBP, SESN2, SIRT1, SIRT2, SRPX2, STAT2, THBS1
